mmu00562 Inositol phosphate metabolism
Mus musculus, miEAA, miRWalk Pathways mature

microRNAs (24):
- mmu-miR-26a-5p
- mmu-miR-34b-5p
- mmu-miR-216a-5p
- mmu-miR-20a-5p
- mmu-miR-19b-3p
- mmu-miR-18a-5p
- mmu-miR-214-3p
- mmu-miR-297a-5p
- mmu-miR-9-5p
- mmu-miR-205-5p
- mmu-let-7b-5p
- mmu-miR-486a-5p
- mmu-miR-181a-5p
- mmu-miR-324-3p
- mmu-miR-17-5p
- mmu-miR-340-5p
- mmu-miR-301b-3p
- mmu-miR-124-3p
- mmu-miR-217-5p
- mmu-miR-362-5p
- mmu-miR-15a-5p
- mmu-miR-758-3p
- mmu-miR-21a-5p
- mmu-miR-149-5p
